Relations of Homo sapiens DBT in curated interaction databases, through Pathway Commons

DBT interacts with AARS2 (BioGRID) [PMID 34079125]; ABCC1 (BioGRID) [PMID 22939629]; ACAA2 (BioGRID) [PMID 33961781]; ACAD9 (IntAct/BioGRID) [PMID 24344204, 28514442, 32877691, 33961781]; ACOT13 (BioGRID) [PMID 33961781]; ADI1 (IntAct/BioGRID) [PMID 17353931]; AGMAT (BioGRID) [PMID 33961781]; AGO3 (IntAct/BioGRID) [PMID 19167051]; AGO4 (IntAct/BioGRID) [PMID 19167051]; AIFM1 (BioGRID) [PMID 34079125]; AIMP2 (BioGRID) [PMID 31792442]; ATG16L1 (BioGRID) [PMID 30196744]; ATXN3 (BioGRID) [PMID 30455355]; AUH (BioGRID) [PMID 32877691]; BCKDHB (IntAct/BioGRID) [PMID 28514442, 33961781]; BICD1 (BioGRID) [PMID 28718761]; BIRC3 (BioGRID) [PMID 30948266]; BMI1 (IntAct) [PMID 34316702]; BRD1 (BioGRID) [PMID 31753913]; BRD7 (BioGRID) [PMID 30940648]; BRPF3 (BioGRID) [PMID 31753913]; C10orf88 (BioGRID) [PMID 33961781]; CA5B (IntAct/BioGRID) [PMID 28514442, 33961781]; CCDC90B (BioGRID) [PMID 32877691]; CDK5RAP2 (IntAct) [PMID 35709258].
DBT interacts with CDO1 (IntAct/BioGRID) [PMID 28514442, 33961781]; CECR2 (BioGRID) [PMID 31753913]; CEP128 (IntAct/BioGRID) [PMID 26638075]; CEP135 (IntAct) [PMID 35709258]; CEP152 (IntAct/BioGRID) [PMID 26638075]; CEP164 (IntAct/BioGRID) [PMID 26638075]; CEP63 (IntAct) [PMID 35709258]; CLPP (BioGRID) [PMID 32628020]; CNTRL (IntAct/BioGRID) [PMID 26638075]; COX4I1 (IntAct/BioGRID) [PMID 26186194, 28514442, 33961781]; COX5B (BioGRID) [PMID 33961781]; COX8A (BioGRID) [PMID 34079125]; CS (BioGRID) [PMID 32877691, 34079125]; DCAF11 (IntAct/BioGRID) [PMID 28514442, 33961781]; DCAF15 (BioGRID) [PMID 31452512]; DDX1 (IntAct/BioGRID) [PMID 30021884]; DLD (IntAct/BioGRID) [PMID 22939629, 26186194, 28514442, 33961781]; DLST (BioGRID) [PMID 26344197]; DNAJB13 (BioGRID) [PMID 33957083]; DNM1L (IntAct) [PMID 30914652]; DPF2 (BioGRID) [PMID 28533407]; DPF3 (BioGRID) [PMID 35945219]; DYNC1I1 (BioGRID) [PMID 28718761]; DYNLRB1 (BioGRID) [PMID 28718761]; DYNLT1 (BioGRID) [PMID 28718761].
DBT interacts with ECH1 (BioGRID) [PMID 33961781]; ECHDC2 (BioGRID) [PMID 33961781]; ECHS1 (IntAct/BioGRID) [PMID 26186194, 28514442, 33961781]; EMC2 (BioGRID) [PMID 27342126]; EPB41L5 (BioGRID) [PMID 33961781]; ESR2 (BioGRID) [PMID 29509190]; EXD2 (BioGRID) [PMID 32877691]; FAHD1 (BioGRID) [PMID 33961781]; FAHD2A (IntAct/BioGRID) [PMID 26186194, 28514442, 33961781]; FAHD2B (BioGRID) [PMID 33961781]; FAM133A (BioGRID) [PMID 33961781]; FASTKD3 (BioGRID) [PMID 32877691]; FASTKD5 (BioGRID) [PMID 32877691]; FH (BioGRID) [PMID 33961781]; FHIP1B (IntAct) [PMID 34882091]; FHIP2A (IntAct) [PMID 34882091]; FHIP2B (IntAct) [PMID 34882091]; FOXQ1 (IntAct/BioGRID) [PMID 35140242]; GATD3 (BioGRID) [PMID 32877691, 33961781]; GATM (BioGRID) [PMID 33961781]; GBF1 (BioGRID) [PMID 31519766]; GFM1 (BioGRID) [PMID 32877691]; GFM2 (BioGRID) [PMID 32877691]; GRPEL2 (IntAct/BioGRID) [PMID 26186194, 28514442, 33961781]; GRSF1 (BioGRID) [PMID 32877691].
DBT interacts with HDAC6 (IntAct/BioGRID) [PMID 26496610, 26643866, 33961781]; HECTD1 (BioGRID) [PMID 29511261]; HINT2 (BioGRID) [PMID 32877691, 33961781]; HMGCL (BioGRID) [PMID 33961781]; HNF4A (BIND) [PMID 14988562]; HNRNPU (IntAct/BioGRID) [PMID 30021884]; HOGA1 (BioGRID) [PMID 33961781]; HOOK1 (BioGRID) [PMID 28718761]; HSD17B10 (BioGRID) [PMID 33961781]; HUWE1 (BioGRID) [PMID 25147182]; IDH3B (IntAct/BioGRID) [PMID 26186194, 28514442, 33961781]; IFIT2 (IntAct/BioGRID) [PMID 21642987]; IGF2BP3 (BioGRID) [PMID 35031058]; ISCA2 (BioGRID) [PMID 33961781]; JUN (IntAct) [PMID 25609649]; KGD4 (BioGRID) [PMID 33961781]; LATS1 (BioGRID) [PMID 35941108]; LINC02872 (BioGRID) [PMID 33961781]; LIPT1 (IntAct/BioGRID) [PMID 26186194, 28514442, 33961781]; LRPPRC (BioGRID) [PMID 32877691]; MALAT1 (BioGRID) [PMID 28973437]; MCAT (BioGRID) [PMID 33961781]; MCEE (BioGRID) [PMID 33961781]; MCUB (BioGRID) [PMID 32877691]; MDH2 (BioGRID) [PMID 32877691].
DBT interacts with MECR (BioGRID) [PMID 33961781]; MED4 (IntAct/BioGRID) [PMID 25281560]; METTL15 (BioGRID) [PMID 32877691]; METTL17 (BioGRID) [PMID 32877691]; MICU3 (BioGRID) [PMID 33961781]; MKS1 (IntAct/BioGRID) [PMID 26638075]; MMAB (BioGRID) [PMID 33961781]; MRM1 (IntAct/BioGRID) [PMID 26186194, 28514442, 33961781]; MRPL11 (BioGRID) [PMID 32877691]; MRPL18 (BioGRID) [PMID 33961781]; MRPL53 (BioGRID) [PMID 33961781]; MRPL58 (IntAct/BioGRID) [PMID 20186120, 32877691]; MRPS11 (IntAct/BioGRID) [PMID 28514442, 33961781]; MRPS18C (BioGRID) [PMID 33961781]; MRPS26 (BioGRID) [PMID 32877691]; MRPS6 (BioGRID) [PMID 33961781]; MRRF (IntAct/BioGRID) [PMID 26186194, 28514442, 32877691, 33961781]; MSRB2 (BioGRID) [PMID 33961781]; MTERF3 (BioGRID) [PMID 32877691]; MTG2 (BioGRID) [PMID 32877691]; MTIF2 (BioGRID) [PMID 32877691]; MTIF3 (BioGRID) [PMID 32877691]; MTNAP1 (BioGRID) [PMID 32877691]; MTRES1 (BioGRID) [PMID 32877691]; MTRF1 (BioGRID) [PMID 32877691, 33961781].
DBT interacts with MTRF1L (BioGRID) [PMID 32877691]; MTRFR (BioGRID) [PMID 32877691]; MYC (BioGRID) [PMID 35013218]; MYO6 (IntAct/BioGRID) [PMID 29467281]; NCAPD3 (IntAct) [PMID 29028794]; NDUFS6 (BioGRID) [PMID 33961781]; NF2 (BioGRID) [PMID 26549023]; NFKB1 (IntAct) [PMID 25609649]; NIN (IntAct/BioGRID) [PMID 26638075]; NIPSNAP3B (BioGRID) [PMID 33961781]; NOCT (IntAct/BioGRID) [PMID 28514442, 33961781]; NPHP1 (IntAct/BioGRID) [PMID 26638075]; NR2C2 (BioGRID) [PMID 30463901]; NR3C1 (BioGRID) [PMID 28611094]; NUDT6 (BioGRID) [PMID 33961781]; OGT (BioGRID) [PMID 32994395]; OXLD1 (BioGRID) [PMID 33961781]; PCBD2 (BioGRID) [PMID 33961781]; PDHA1 (BioGRID) [PMID 34079125]; PDP1 (BioGRID) [PMID 33961781]; PGR (IntAct) [PMID 33846359]; PHIP (BioGRID) [PMID 31753913]; PMPCA (BioGRID) [PMID 32877691]; PMPCB (BioGRID) [PMID 32877691]; POC5 (IntAct) [PMID 35709258].
DBT interacts with PPM1K (IntAct/BioGRID) [PMID 26186194, 27499296, 27880917, 28514442, 33961781]; PPP6C (IntAct/BioGRID) [PMID 28330616]; PPT1 (BioGRID) [PMID 25865307, 26217791]; PPTC7 (IntAct/BioGRID) [PMID 28514442, 33961781]; PRDM4 (IntAct/BioGRID) [PMID 24981860]; PRKD2 (BioGRID) [PMID 30652415]; PRKN (BioGRID) [PMID 24244333]; PTEN (BioGRID) [PMID 21532586]; PTGR3 (IntAct/BioGRID) [PMID 28514442, 33961781]; PXN (BIND) [PMID 15163412]; RAB17 (BioGRID) [PMID 33961781]; RALB (IntAct/BioGRID) [PMID 28514442, 33961781]; RBM5 (BioGRID) [PMID 33961781]; RECQL4 (BioGRID) [PMID 29229926]; RHOG (BioGRID) [PMID 31871319]; RHOH (BioGRID) [PMID 31871319]; RHOU (BioGRID) [PMID 31871319]; RIGI (BioGRID) [PMID 32513696]; RND2 (BioGRID) [PMID 31871319]; RPGRIP1L (IntAct/BioGRID) [PMID 26638075]; RPUSD3 (BioGRID) [PMID 32877691]; RPUSD4 (BioGRID) [PMID 32877691]; SIRT4 (IntAct) [PMID 25525879]; SLFN11 (BioGRID) [PMID 33863777]; SLIRP (BioGRID) [PMID 32877691, 33961781].
DBT interacts with SNRNP70 (BioGRID) [PMID 29802200]; SP100 (BioGRID) [PMID 31753913]; SPRTN (BioGRID) [PMID 33567341]; SRRM2 (BioGRID) [PMID 16159877]; SSBP1 (BioGRID) [PMID 32877691]; SURF6 (BioGRID) [PMID 33961781]; TACO1 (BioGRID) [PMID 32877691]; TAF1 (BIND) [PMID 12808131]; TAL1 (IntAct/BioGRID) [PMID 35140242]; TBRG4 (BioGRID) [PMID 32877691]; TFAM (BioGRID) [PMID 32877691]; THEM4 (IntAct/BioGRID) [PMID 28514442, 33961781]; TNFRSF1B (IntAct/BioGRID) [PMID 14743216, 33961781]; TRAP1 (BioGRID) [PMID 34079125]; TRIM33 (BioGRID) [PMID 31753913]; TRIM67 (BioGRID) [PMID 36215168]; TRIP4 (BioGRID) [PMID 27684187]; TRMT61B (IntAct/BioGRID) [PMID 28514442, 33961781]; TRUB2 (BioGRID) [PMID 32877691]; TSFM (BioGRID) [PMID 32877691]; TUFM (BioGRID) [PMID 32877691]; USP16 (IntAct/BioGRID) [PMID 19615732]; YBX1 (IntAct) [PMID 22118625].
DBT is affected by (R)-lipoate (IntAct) [PMID 3593587, 10745006, 14681455, 17329260]; FAD(3-) (IntAct) [PMID 3593587, 10745006, 14681455, 17329260]; thiamine(1+) diphosphate(3-) (IntAct) [PMID 3593587, 10745006, 14681455, 17329260].
DBT is in a complex with BCKDHA (IntAct) [PMID 3593587, 10745006, 14681455, 17329260]; BCKDHB (IntAct) [PMID 3593587, 10745006, 14681455, 17329260]; DLD (IntAct) [PMID 3593587, 10745006, 14681455, 17329260].